# Malignant Meningioma

Organism: Homo sapiens
Source: Enrichr library DisGeNET
Set type: genes associated with a disease
Resource: https://www.disgenet.org

Genes (40):
- AKT1 (AKT serine/threonine kinase 1)
- ALAD (aminolevulinate dehydratase)
- BAP1 (BRCA1 associated deubiquitinase 1)
- CD274 (CD274 molecule)
- CDKN2A (cyclin dependent kinase inhibitor 2A)
- CDKN2B (cyclin dependent kinase inhibitor 2B)
- CHEK2 (checkpoint kinase 2)
- CLU (clusterin)
- CST3 (cystatin C)
- CSTB (cystatin B)
- CTSB (cathepsin B)
- CTSL (cathepsin L)
- HES1 (hes family bHLH transcription factor 1)
- HMGN5 (high mobility group nucleosome binding domain 5)
- HOXA6 (homeobox A6)
- HOXA9 (homeobox A9)
- KLF4 (KLF transcription factor 4)
- MLLT10 (MLLT10 histone lysine methyltransferase DOT1L cofactor)
- MMP9 (matrix metallopeptidase 9)
- MMRN1 (multimerin 1)
- MN1 (MN1 proto-oncogene, transcriptional regulator)
- NAB2 (NGFI-A binding protein 2)
- NF2 (NF2, moesin-ezrin-radixin like (MERLIN) tumor suppressor)
- PDGFB (platelet derived growth factor subunit B)
- PGR (progesterone receptor)
- PLG (plasminogen)
- PRDM2 (PR/SET domain 2)
- PRKCI (protein kinase C iota)
- PTEN (phosphatase and tensin homolog)
- RALBP1 (ralA binding protein 1)
- SF3B2 (splicing factor 3b subunit 2)
- SGSM3 (small G protein signaling modulator 3)
- SMO (smoothened, frizzled class receptor)
- STAT6 (signal transducer and activator of transcription 6)
- TERT (telomerase reverse transcriptase)
- TFPI (tissue factor pathway inhibitor)
- TFPI2 (tissue factor pathway inhibitor 2)
- TGFB1 (transforming growth factor beta 1)
- TNC (tenascin C)
- TP53 (tumor protein p53)
